CT030159.1
Mus musculus, miEAA, NPInter mature

microRNAs (11):
- mmu-miR-18b-5p
- mmu-miR-493-3p
- mmu-miR-296-5p
- mmu-miR-155-5p
- mmu-miR-18a-5p
- mmu-miR-200c-3p
- mmu-miR-665-3p
- mmu-miR-365-3p
- mmu-miR-429-3p
- mmu-miR-1197-3p
- mmu-miR-486a-5p
